PMC2518525-pone.0002847.s004.xls-Decreased AA Vs CA-Unnamed 1 TEAD1
Homo sapiens, Enrichr library Rummagene transcription factors

Study: PMC2518525
Set type: gene sets mined from supplementary tables of open-access papers
Resource: https://rummagene.com/

Genes (30):
- TEK (TEK receptor tyrosine kinase)
- SLC39A4 (solute carrier family 39 member 4)
- STAC (SH3 and cysteine rich domain)
- IL6 (interleukin 6)
- LRRC17 (leucine rich repeat containing 17)
- RNF20 (ring finger protein 20)
- SRSF6 (serine and arginine rich splicing factor 6)
- TNFSF4 (TNF superfamily member 4)
- SOX11 (SRY-box transcription factor 11)
- UCHL1 (ubiquitin C-terminal hydrolase L1)
- VEGFA (vascular endothelial growth factor A)
- PLOD2 (procollagen-lysine,2-oxoglutarate 5-dioxygenase 2)
- HBEGF (heparin binding EGF like growth factor)
- ITGA6 (integrin subunit alpha 6)
- NID2 (nidogen 2)
- SPCS3 (signal peptidase complex subunit 3)
- RIN3 (Ras and Rab interactor 3)
- GLRX (glutaredoxin)
- JUP (junction plakoglobin)
- FLNB (filamin B)
- ST3GAL5 (ST3 beta-galactoside alpha-2,3-sialyltransferase 5)
- FZD7 (frizzled class receptor 7)
- CFLAR (CASP8 and FADD like apoptosis regulator)
- ATP10A (ATPase phospholipid transporting 10A (putative))
- ANTXR1 (ANTXR cell adhesion molecule 1)
- GRK3 (G protein-coupled receptor kinase 3)
- STXBP6 (syntaxin binding protein 6)
- LRRN3 (leucine rich repeat neuronal 3)
- NPAS2 (neuronal PAS domain protein 2)
- MFAP2 (microfibril associated protein 2)
